2q23.1 microdeletion syndrome
Homo sapiens, Orphanet rare diseases and associated genes

The newly described 2q23.1 microdeletion syndrome includes severe intellectual deficit with pronounced speech delay, behavioral abnormalities including hyperactivity and inappropriate laughter, short stature and seizures.

Identifier: ORPHA:228402
Parent terms: is a Partial deletion of the long arm of chromosome 2 syndrome; is a Multiple congenital anomalies/dysmorphic syndrome-intellectual disability; is a Chromosomal anomaly with epilepsy as a major feature; is a Genetic multiple congenital anomalies/dysmorphic syndrome-intellectual disability

Associated genes (1):
- MBD5 (methyl-CpG binding domain protein 5): role in the phenotype, PMID:19809484
